# Group 1 Innate Lymphoid cell - Skin

Organism: Homo sapiens
Source: Enrichr library HuBMAP ASCTplusB augmented 2022
Set type: marker genes of a cell type
Resource: https://hubmapconsortium.github.io/ccf-asct-reporter/

Genes (101):
- TMEM273 (transmembrane protein 273)
- GZMA (granzyme A)
- SH2D1A (SH2 domain containing 1A)
- ALOX5AP (arachidonate 5-lipoxygenase activating protein)
- CD96 (CD96 molecule)
- RP11-1094M14.8
- TRDC (T cell receptor delta constant)
- DOK2 (docking protein 2)
- CXCR3 (C-X-C motif chemokine receptor 3)
- FASLG (Fas ligand)
- CD69 (CD69 molecule)
- CD48 (CD48 molecule)
- LCP2 (lymphocyte cytosolic protein 2)
- RASAL3 (RAS protein activator like 3)
- GRAP2 (GRB2 related adaptor protein 2)
- CCR8 (C-C motif chemokine receptor 8)
- BIN2 (bridging integrator 2)
- CST7 (cystatin F)
- ITGAL (integrin subunit alpha L)
- SASH3 (SAM and SH3 domain containing 3)
- GIMAP7 (GTPase, IMAP family member 7)
- CD3D (CD3 delta subunit of T-cell receptor complex)
- GIMAP4 (GTPase, IMAP family member 4)
- TRBV7-2 (T cell receptor beta variable 7-2)
- IL2RA (interleukin 2 receptor subunit alpha)
- CEACAM21 (CEA cell adhesion molecule 21)
- P2RY10 (P2Y receptor family member 10)
- PDCD1 (programmed cell death 1)
- CLECL1 (C-type lectin like 1)
- CD5 (CD5 molecule)
- CXCR4 (C-X-C motif chemokine receptor 4)
- TRBC2 (T cell receptor beta constant 2)
- TRBC1 (T cell receptor beta constant 1)
- IKZF1 (IKAROS family zinc finger 1)
- SLAMF1 (signaling lymphocytic activation molecule family member 1)
- AOAH (acyloxyacyl hydrolase)
- IL10RA (interleukin 10 receptor subunit alpha)
- LCK (LCK proto-oncogene, Src family tyrosine kinase)
- SLA (Src like adaptor)
- TRAV17 (T cell receptor alpha variable 17)
- GMFG (glia maturation factor gamma)
- GIMAP6 (GTPase, IMAP family member 6)
- GNLY (granulysin)
- SELL (selectin L)
- JAML (junction adhesion molecule like)
- CD3E (CD3 epsilon subunit of T-cell receptor complex)
- PPP1R16B (protein phosphatase 1 regulatory subunit 16B)
- CD2 (CD2 molecule)
- SNX20 (sorting nexin 20)
- TIPE2 (TNF alpha induced protein 8 like 2)
- TNFSF8 (TNF superfamily member 8)
- CD28 (CD28 molecule)
- NKG7 (natural killer cell granule protein 7)
- CCR2 (C-C motif chemokine receptor 2)
- IL2RG (interleukin 2 receptor subunit gamma)
- CCR5 (C-C motif chemokine receptor 5)
- ICOS (inducible T cell costimulator)
- SAMSN1 (SAM domain, SH3 domain and nuclear localization signals 1)
- IL18RAP (interleukin 18 receptor accessory protein)
- TAGAP (T cell activation RhoGTPase activating protein)
- TRGC2 (T cell receptor gamma constant 2)
- TBX21 (T-box transcription factor 21)
- KLRB1 (killer cell lectin like receptor B1)
- S1PR4 (sphingosine-1-phosphate receptor 4)
- TIGIT (T cell immunoreceptor with Ig and ITIM domains)
- TRAT1 (T cell receptor associated transmembrane adaptor 1)
- ZNF831 (zinc finger protein 831)
- GZMH (granzyme H)
- CD247 (CD247 molecule)
- ARHGAP9 (Rho GTPase activating protein 9)
- TRBV20-1 (T cell receptor beta variable 20-1)
- SIT1 (signaling threshold regulating transmembrane adaptor 1)
- CD52 (CD52 molecule)
- PARVG (parvin gamma)
- CTLA4 (cytotoxic T-lymphocyte associated protein 4)
- GPR171 (G protein-coupled receptor 171)
- ZAP70 (zeta chain of T cell receptor associated protein kinase 70)
- PTPRC (protein tyrosine phosphatase receptor type C)
- TRGC1 (T cell receptor gamma constant 1)
- GZMB (granzyme B)
- CD53 (CD53 molecule)
- TRBV19 (T cell receptor beta variable 19)
- NCAM1 (neural cell adhesion molecule 1)
- NCF4 (neutrophil cytosolic factor 4)
- BATF (basic leucine zipper ATF-like transcription factor)
- CD40LG (CD40 ligand)
- CD8B (CD8 subunit beta)
- PRF1 (perforin 1)
- LTB (lymphotoxin beta)
- SIRPG (signal regulatory protein gamma)
- GZMK (granzyme K)
- CYTIP (cytohesin 1 interacting protein)
- SLAMF6 (SLAM family member 6)
- RGS1 (regulator of G protein signaling 1)
- SKAP1 (src kinase associated phosphoprotein 1)
- PTPRCAP (protein tyrosine phosphatase receptor type C associated protein)
- CD200R1 (CD200 receptor 1)
- SPOCK2 (SPARC (osteonectin), cwcv and kazal like domains proteoglycan 2)
- UBASH3A (ubiquitin associated and SH3 domain containing A)
- TRAC (T cell receptor alpha constant)
- GIMAP5 (GTPase, IMAP family member 5)
